Vein cell, Vein
Homo sapiens, CellMarker 2.0

Papers: Cells of the adult human heart. Nature 2020 (PMID 32971526) | Capillary cell-type specialization in the alveolus. Nature 2020 (PMID 33057196)
Tissue: Vein
Condition: normal

Marker genes (2):
- ACKR1 (atypical chemokine receptor 1 (Duffy blood group)): experiment (PMID 32971526, 33057196)
- NR2F2 (nuclear receptor subfamily 2 group F member 2): experiment (PMID 32971526)
